# SGCZ

Organism: Homo sapiens
Source: Harmonizome dataset Pathway Commons Protein-Protein Interactions
Set type: interacting protein
Association: protein-protein associations from low-throughput or high-throughput protein-protein interaction data
Measurement: association by data aggregation

sarcoglycan, zeta. The zeta-sarcoglycan gene measures over 465 kb and localizes to 8p22. This protein is part of the sarcoglycan complex, a group of 6 proteins. The sarcoglycans are all N-glycosylated transmembrane proteins with a short intra-cellular domain, a single transmembrane region and a large extra-cellular domain containing a carboxyl-terminal cluster with several conserved cysteine residues. The sarcoglycan complex is part of the dystrophin-associated glycoprotein complex (DGC), which bridges the inner cytoskeleton and the extra-cellular matrix. [provided by RefSeq, Jul 2008] (NCBI Entrez Gene Database, 137868)

Genes (2):
- DMD (dystrophin)
- SGCB (sarcoglycan beta)

Link: http://www.ncbi.nlm.nih.gov/gene/137868
